Organism: Homo sapiens
Source: miEAA, GO Annotations indirect mature

microRNAs (8):
- hsa-miR-1226-3p
- hsa-miR-1301-3p
- hsa-miR-17-5p
- hsa-miR-199a-3p
- hsa-miR-26b-5p
- hsa-miR-423-3p
- hsa-miR-770-5p
- hsa-miR-98-5p

microRNA set: CAK-ERCC2 complex (GO:0070516)
